coreceptor activity
Rattus norvegicus, Gene Ontology annotations

Combining with an extracellular or intracellular messenger, and in cooperation with a nearby primary receptor, initiating a change in cell activity.

Identifier: GO:0015026
Parent terms: is a signaling receptor activity
Aspect: molecular function
Evidence codes: IBA biological aspect of ancestor; IDA direct assay; IEA electronic annotation; IMP mutant phenotype; ISO sequence orthology; ISS sequence or structural similarity; NAS non-traceable author statement

Genes annotated directly (12):
- Hjv (hemojuvelin BMP co-receptor): enables, IBA; ISO
- Ramp1 (receptor activity modifying protein 1): enables, IDA PMID:11847213; IMP PMID:16242145; IEA; IBA; 1 more
- Cd28 (Cd28 molecule): enables, NAS PMID:15280538
- Lrp1 (LDL receptor related protein 1): enables, IDA PMID:18321860
- Itgb6 (integrin subunit beta 6): enables, ISS; IEA; ISO
- Ngfr (nerve growth factor receptor): enables, IBA; ISO
- Rgmb (repulsive guidance molecule BMP co-receptor b): enables, IBA
- Ramp2 (receptor activity modifying protein 2): enables, IDA PMID:11556887; IEA; IBA; ISO
- Ghsr (growth hormone secretagogue receptor): enables, ISS; IEA; ISO
- Ramp3 (receptor activity modifying protein 3): enables, IDA PMID:11556887; IEA; IBA; ISO
- Nradd (neurotrophin receptor associated death domain): enables, IBA
- Igsf1 (immunoglobulin superfamily, member 1): enables, IDA PMID:11266515

Genes annotated directly: enables, ISO (19):
- Cspg4 (chondroitin sulfate proteoglycan 4)
- Crlf2 (cytokine receptor-like factor 2)
- Cdon (cell adhesion associated, oncogene regulated)
- Kdr (kinase insert domain receptor)
- Lifr (LIF receptor subunit alpha)
- Lbp (lipopolysaccharide binding protein)
- Il1rap (interleukin 1 receptor accessory protein)
- Acvr2a (activin A receptor type 2A)
- Eng (endoglin)
- Itgb8 (integrin subunit beta 8)
- Il2rg (interleukin 2 receptor subunit gamma)
- Osmr (oncostatin M receptor)
- Il6st (interleukin 6 cytokine family signal transducer)
- Gpr15 (G protein-coupled receptor 15)
- Il12rb1 (interleukin 12 receptor subunit beta 1)
- Cripto (cripto, EGF-CFC family member)
- Fcrl5 (Fc receptor-like 5)
- Il2rb (interleukin 2 receptor subunit beta)
- Erbb2 (erb-b2 receptor tyrosine kinase 2)

Genes annotated directly: enables, IEA; ISO (14):
- Cd19 (CD19 molecule)
- Cd4 (Cd4 molecule)
- Csf2rb (colony stimulating factor 2 receptor subunit beta)
- Il10rb (interleukin 10 receptor subunit beta)
- Il12rb2 (interleukin 12 receptor subunit beta 2)
- Il17rc (interleukin 17 receptor C)
- Il18rap (interleukin 18 receptor accessory protein)
- Itgav (integrin subunit alpha V)
- Lrp4 (LDL receptor related protein 4)
- Lrp5 (LDL receptor related protein 5)
- Lrp6 (LDL receptor related protein 6)
- Reck (reversion-inducing-cysteine-rich protein with kazal motifs)
- Rgma (repulsive guidance molecule BMP co-receptor a)
- Tgfbr3 (transforming growth factor beta receptor 3)

Genes annotated directly: enables, IEA (4):
- Ackr3 (atypical chemokine receptor 3)
- Cd8b (CD8 subunit beta)
- Cd80 (Cd80 molecule)
- Cxcr6 (C-X-C motif chemokine receptor 6)
